Organism: Drosophila melanogaster
Source: FlyEnrichr library GO Biological Process 2018
Set type: genes annotated to a Gene Ontology biological process

Genes (10):
Acf, Atf-2, Bap60, hop, HP1b, Mekk1, mle, pgc, Stat92E, Su(var)3-7

Gene set: regulation of heterochromatin assembly (GO:0031445)
